# syndromic X-linked intellectual disability Pilorge type

Organism: Xenopus tropicalis
Source: Alliance of Genome Resources disease annotations
Evidence codes: IEA electronic annotation

A syndromic X-linked intellectual disability characterized by global developmental delay with variably impaired intellectual development, speech delay, and behavioral abnormalities including autism spectrum disorder that has material basis in heterozygous or hemizygous mutation in the GLRA2 gene on chromosome Xp22.

Associated genes (1):
- glra2 (glycine receptor alpha 2): implicated via orthology, IEA based on GLRA2 (Hsa)

Identifier: DOID:0070422
Synonyms: MRXSP; syndromic X-linked intellectual developmental disorder, Pilorge type
Parent terms: is a syndromic X-linked intellectual disability
